Organism: Homo sapiens
Source: DGIdb

Targets (4):
- CASP6 (caspase 6): DTC
- CBX1 (chromobox 1): DTC
- CTDSP1 (CTD small phosphatase 1): DTC
- KDM4A (lysine demethylase 4A): DTC

Compound: NSC-628113
